# RNA catabolic process

Organism: Bos taurus
Source: Gene Ontology annotations
Aspect: biological process
Evidence codes: IBA biological aspect of ancestor; IEA electronic annotation; ISS sequence or structural similarity

The chemical reactions and pathways resulting in the breakdown of RNA, ribonucleic acid, one of the two main type of nucleic acid, consisting of a long, unbranched macromolecule formed from ribonucleotides joined in 3',5'-phosphodiester linkage.

Genes annotated directly (4):
- ISG20 (interferon stimulated exonuclease gene 20): involved in, IBA; IEA
- RNASEH2A (ribonuclease H2 subunit A): involved in, ISS; IEA
- RNASEH2B (ribonuclease H2 subunit B): involved in, ISS; IBA; IEA
- RNASEH2C (ribonuclease H2 subunit C): involved in, IEA; ISS; IBA

Genes annotated directly: involved in, IEA (19):
DIS3, DIS3L, EXOSC1, EXOSC10, EXOSC2, EXOSC3, EXOSC4, EXOSC8, EXOSC9, MTREX, NCBP1, PARN, PNPT1, RNASET2, SKIC2, SKIC3, SUPV3L1, TENT4A, TENT4B

Further genes annotated to more specific terms (118):
INTS13, MAGOH, NANOS2, UPF2, INTS7, G3MXN8, EDC4, INTS4, CNOT7, NBDY, NUDT12, RNF10, CTIF, LOC132343864, RC3H2, N4BP2, FEN1, CNOT1, EDC3, ZC3H12A, ANGEL2, LSM1, SMG1, INTS9, SMG9,
ZFP36, TESK1, DDX5, LIN28A, TRIR, UPF1, MTDH, TUT4, GTPBP1, INTS12, POP1, PYM1, PABPN1L, YTHDF2, LIN28B, ERN2, HNRNPM, PELO, INTS15, MRTO4, NUDT16, EXOSC5, PNRC1, INTS11, ZC3H4,
PATL2, TENT2, A0AAA9RYL9, RIDA, METTL16, E1BJ20, MTPAP, EIF3E, WDR82, ELOC, LOC132342969, XRN1, INTS3, DIS3L2, DNA2, SAMD4B, NCBP2, THRAP3, C1QBP, NSUN4, EIF4A3, SND1, TUT1, PNRC2, F1MLM3,
ZFP36L2, PABPC1L, DCP1A, CNOT3, SLFN14, HBS1L, LSM4, RIOK3, DCPS, DXO, ARMC5, MAGOHB, PATL1, SMG6, ANGEL1, PAN2, ZCCHC7, SMG8, RC3H1, CNOT10, INTS1, UPF3A, ZPR1, DCP1B, SKIC8,
REXO2, PDE12, PAN3, PPP2CA, INTS14, XRN2, LSM7, PNLDC1, CSDE1, AGO3, TRNT1, LOC132343974, CNOT9, DCP2, PDE6C, UPF3B, DHX34, INTS6

Identifier: GO:0006401
Synonyms: RNA breakdown; RNA catabolism; RNA degradation
Parent terms: is a RNA metabolic process; is a nucleic acid catabolic process
Child terms with annotated genes: mitochondrial RNA catabolic process (6); mRNA catabolic process (96); miRNA catabolic process (13); rRNA catabolic process (12); snRNA catabolic process (1); sno(s)RNA catabolic process (2); tRNA decay (7); DNA replication, removal of RNA primer (2); RNA surveillance (34); CUT catabolic process (5); lncRNA catabolic process (2); pre-mRNA catabolic process (1)
